# glutamate-cysteine ligase complex (GO:0017109)

Organism: Homo sapiens
Source: miEAA, GO Annotations indirect mature

microRNAs (25):
hsa-miR-101-3p, hsa-miR-30a-5p, hsa-miR-484, hsa-miR-372-5p, hsa-miR-3663-5p, hsa-miR-6848-3p, hsa-miR-3155a, hsa-miR-3155b, hsa-miR-30b-5p, hsa-miR-155-5p, hsa-miR-6843-3p, hsa-miR-5587-5p, hsa-miR-6801-5p, hsa-miR-6131, hsa-miR-30d-5p, hsa-miR-24-3p, hsa-miR-15a-5p, hsa-miR-30e-5p, hsa-miR-371a-5p, hsa-miR-30c-5p, hsa-miR-4781-3p, hsa-miR-433-5p, hsa-miR-371b-5p, hsa-miR-373-5p, hsa-miR-616-5p
